Organism: Homo sapiens
Source: DisGeNET, all sources
Class: Disease or Syndrome

Score 0.3 or more (1):
RPGRIP1

Score 0.1 to 0.3 (47):
- CAPN1 (calpain 1)
- TPP1 (tripeptidyl peptidase 1)
- DAB1 (DAB adaptor protein 1)
- DPP6 (dipeptidyl peptidase like 6)
- GBA1 (glucosylceramidase beta 1)
- GCH1 (GTP cyclohydrolase 1)
- GRID2 (glutamate ionotropic receptor delta type subunit 2)
- GRM1 (glutamate metabotropic receptor 1)
- HARS1 (histidyl-tRNA synthetase 1)
- MAB21L1 (mab-21 like 1)
- GPR143 (G protein-coupled receptor 143)
- OPA1 (OPA1 mitochondrial dynamin like GTPase)
- SIX6 (SIX homeobox 6)
- OTX2 (orthodenticle homeobox 2)
- ALDH18A1 (aldehyde dehydrogenase 18 family member A1)
- SPTBN2 (spectrin beta, non-erythrocytic 2)
- STXBP1 (syntaxin binding protein 1)
- SURF1 (SURF1 cytochrome c oxidase assembly factor)
- TYR (tyrosinase)
- CACNA1G (calcium voltage-gated channel subunit alpha1 G)
- AIFM1 (apoptosis inducing factor mitochondria associated 1)
- LARGE1 (LARGE xylosyl- and glucuronyltransferase 1)
- NR2E3 (nuclear receptor subfamily 2 group E member 3)
- DNM1L (dynamin 1L)
- STUB1 (STIP1 homology and U-box containing protein 1)
- KIF1C (kinesin family member 1C)
- HPS5 (HPS5 biogenesis of lysosomal organelles complex 2 subunit 2)
- IQSEC2 (IQ motif and Sec7 domain ArfGEF 2)
- SYNE1 (spectrin repeat containing nuclear envelope protein 1)
- ATP13A2 (ATPase cation transporting 13A2)
- ANO10 (anoctamin 10)
- CWF19L1 (CWF19 like cell cycle control factor 1)
- IARS2 (isoleucyl-tRNA synthetase 2, mitochondrial)
- POLR3B (RNA polymerase III subunit B)
- TBC1D24 (TBC1 domain family member 24)
- FA2H (fatty acid 2-hydroxylase)
- SNIP1 (Smad nuclear interacting protein 1)
- ALG13 (ALG13 UDP-N-acetylglucosaminyltransferase subunit)
- UBA5 (ubiquitin like modifier activating enzyme 5)
- HPS3 (HPS3 biogenesis of lysosomal organelles complex 2 subunit 1)
- HPS4 (HPS4 biogenesis of lysosomal organelles complex 3 subunit 2)
- FRMD7 (FERM domain containing 7)
- MARS2 (methionyl-tRNA synthetase 2, mitochondrial)
- TTBK2 (tau tubulin kinase 2)
- KCNV2 (potassium voltage-gated channel modifier subfamily V member 2)
- BLOC1S3 (biogenesis of lysosomal organelles complex 1 subunit 3)
- NPHP3-ACAD11 (NPHP3-ACAD11 readthrough (NMD candidate))

Disease: Horizontal Nystagmus
UMLS: C0271385
